mitochondrial large ribosomal subunit
Rattus norvegicus, Gene Ontology annotations

The larger of the two subunits of a mitochondrial ribosome. Two sites on the ribosomal large subunit are involved in translation: the aminoacyl site (A site) and peptidyl site (P site).

Identifier: GO:0005762
Parent terms: is a organellar large ribosomal subunit; is a mitochondrial protein-containing complex; part of mitochondrial ribosome
Aspect: cellular component
Evidence codes: IBA biological aspect of ancestor; IEA electronic annotation; ISO sequence orthology; ISS sequence or structural similarity

Genes annotated directly (12):
- Mrpl40 (mitochondrial ribosomal protein L40): part of, IEA; ISS; IBA; ISO
- Mrpl24 (mitochondrial ribosomal protein L24): part of, ISS; IEA; ISO
- Mrpl38 (mitochondrial ribosomal protein L38): part of, IBA; ISO
- Mrpl34 (mitochondrial ribosomal protein L34): part of, IBA; ISO
- Mrpl41l1 (mitochondrial ribosomal protein L41 like 1): part of, IEA; IBA
- Mrpl42l1 (mitochondrial ribosomal protein L42 like 1): part of, ISS; IBA
- Mrpl52 (mitochondrial ribosomal protein L52): part of, IEA
- Mrpl14 (mitochondrial ribosomal protein L14): part of, ISS; ISO
- Mrpl28 (mitochondrial ribosomal protein L28): part of, IBA; ISO
- Mrpl37 (mitochondrial ribosomal protein L37): part of, ISS; IEA; ISO
- LOC120100611 (39S ribosomal protein L30, mitochondrial-like): part of, IBA
- Mrpl41 (mitochondrial ribosomal protein L41): part of, IEA; ISS; IBA; ISO

Genes annotated directly: part of, IBA; IEA; ISO (9):
Mrpl15 Mrpl4 Mrpl13 Mrpl54 Mrpl19 Mrpl43 Mrpl32 Mrpl12 Mrpl27

Genes annotated directly: part of, ISO (12):
- Mrpl51 (mitochondrial ribosomal protein L51)
- Mrpl45 (mitochondrial ribosomal protein L45)
- Mrpl58 (mitochondrial ribosomal protein L58)
- Mrpl48 (mitochondrial ribosomal protein L48)
- Mrpl57 (mitochondrial ribosomal protein L57)
- Mrpl21 (mitochondrial ribosomal protein L21)
- Mrpl49 (mitochondrial ribosomal protein L49)
- Mrpl50 (mitochondrial ribosomal protein L50)
- Mrpl20 (mitochondrial ribosomal protein L20)
- Mrpl53 (mitochondrial ribosomal protein L53)
- Mrps30 (mitochondrial ribosomal protein S30)
- Mrpl42 (mitochondrial ribosomal protein L42)

Genes annotated directly: part of, ISS; IBA; ISO (8):
- Mrpl23 (mitochondrial ribosomal protein L23)
- Mrpl11 (mitochondrial ribosomal protein L11)
- Mrpl46 (mitochondrial ribosomal protein L46)
- Mrpl22 (mitochondrial ribosomal protein L22)
- Mrpl36 (mitochondrial ribosomal protein L36)
- Mrpl9 (mitochondrial ribosomal protein L9)
- Mrpl30 (mitochondrial ribosomal protein L30)
- Mrpl3 (mitochondrial ribosomal protein L3)

Genes annotated directly: part of, IEA; ISO (9):
- Gadd45gip1 (GADD45G interacting protein 1)
- Mrpl18 (mitochondrial ribosomal protein L18)
- Mrpl33 (mitochondrial ribosomal protein L33)
- Mrpl35 (mitochondrial ribosomal protein L35)
- Mrpl39 (mitochondrial ribosomal protein L39)
- Mrpl44 (mitochondrial ribosomal protein L44)
- Mrpl47 (mitochondrial ribosomal protein L47)
- Mrpl55 (mitochondrial ribosomal protein L55)
- Mrps18a (mitochondrial ribosomal protein S18A)

Genes annotated directly: part of, ISS; IBA; IEA; ISO (4):
Mrpl10, Mrpl16, Mrpl17, Mrpl2
